Cell type: Dilator muscle cell, Retina
Species: Mus musculus
Database: CellMarker 2.0
Papers: A transcriptome atlas of the mouse iris at single-cell resolution defines cell types and the genomic response to pupil dilation. eLife 2021 (PMID 34783308)
Tissue: Retina
Condition: normal

Marker genes (1):
- OTX: experiment (PMID 34783308)
